Set: Abnormal Epigenetic Regulation Of Gene Expression MP:0012167
Species: Mus musculus
Database: Enrichr library MGI Mammalian Phenotype Level 4 2024
Set type: genes associated with a phenotype
Resource: http://www.informatics.jax.org/

Genes (11):
a, Cbfa2t2, Chd7, Ehmt1, Gatad2b, Hmces, Kansl3, Mad2l2, Bap1, Mcrip1, Zbtb16
